Organism: Homo sapiens
Source: miEAA, miRTarBase mature

microRNAs (11):
hsa-miR-224-5p, hsa-miR-6793-3p, hsa-miR-3691-3p, hsa-miR-5195-5p, hsa-miR-2355-5p, hsa-miR-3162-3p, hsa-miR-329-3p, hsa-miR-362-3p, hsa-miR-377-3p, hsa-miR-6887-3p, hsa-miR-8485

microRNA set: GABARAPL3
